# TEAD1 (TEA domain transcription factor 1) (part 4 of 7)

Organism: Homo sapiens
Source: GTRD 20.06
Method: at least one ChIP-seq meta-cluster of the factor in the promoter, -1000 to +100 bp from the transcription start site

Bound genes, continued:
RAB18, GPN1, MTMR3, LINC01686, ENSG00000271284, CEP135, NRAL, AEN, RMP64, KIFBP, ZNF44, TBX19, RNVU1-6, ENSG00000220804, RPS29, ZNF680, SP100, EIF4B, ZNF565, POU2F3, FMNL3, ENSG00000250508, BPIFB4, AC025283.2, CGNL1,
ZC3H6, MITF, TNPO3, ITGAL, GTF2H3, STARD6, SLC41A3-AS1, RPS18P3, ENSG00000239218, SLC2A6, AL390294.1, TYK2, USP6, RELA, SHMT1, ENSG00000230641, SIGMAR1, DYNC2I1, MPG, KLHL33, ENSG00000279069, AC245052.1, RNASEH1-DT, ENSG00000272195, HSPB6,
AP005262.2, SNORA21, AC027288.1, LL0XNC01-250H12.3, SLC28A2-AS1, HADH, SNORD32A, MIR6081, ENSG00000235200, RN7SL817P, LINC00706, PGCKA1, ENSG00000260498, HP1BP3, MCPH1, CBX1, SELENOOLP, COLCA1, ENSG00000274949, OR10J6P, SELENOP, EMCN, ZMYND10, CCN1, GOT1-DT,
CELF2, RNA5SP307, RNU7-65P, KIF18B, LINC03100, ARX, SMCO2, BAG2, OBSCN-AS1, LOC124900316, CIAO2B, CSTB, FAT3, CREM, AL356859.1, LINC01429, ENSG00000213355, ZNF8-DT, TMEM132E-DT, SLC6A17-AS1, DNAJC13, FGF4, SRRM1, HPS5, RPAIN,
ODAD4, COL5A1, BMPR1B, CACTIN-AS1, LINC01402, MOCOS, ZNF618, ENSG00000271918, SAAL1, RNA5SP241, ENSG00000276109, DOC2A, PHKA2, RMDN2, HSD17B1-AS1, LTAP1, SCAF1, KCTD10, GEM, AC004014.1, SPIN3, TEN1-CDK3, HDIP1, CLEC16A, ABCF3,
LINC00112, HTRA2, ACTN1, NKPD1, AC020910.5, ENSG00000227634, ENSG00000229167, TMEM38A, RHOT2, ENSG00000263788, ENSG00000266604, VWA5B2, WDR87, FAM13A, TTN, COX6CP5, RNA5SP296, ENSG00000267370, SH3RF2, HDHD2, DGAT2, TCEA1, BABAM2, ORC2, AL157392.3,
EXOSC1, TCIM, AKAP8L, PSMA2, PPIH, AC015726.2, ENSG00000272384, RAB14, FNDC3A, GMDS-DT, CLDND2, ENSG00000229498, ATP11A, LOC124904795, MIR3920, NPB, SPOCD1, ENSG00000242198, KIFC2, AL139288.1, FBXO45, SRRD, TMEM50A, MACC1, LARP6,
ACP6, SMARCD1, PGBD4, ATG7, DDAH1, TMEM177, AC022113.1, PSMB9, ALG1L1P, TMEM63A, PCDHA8, RTN4, ENSG00000224311, NSMAF, TAGLN2, ENSG00000230091, ARHGEF17-AS1, CRISPLD2, AP001363.2, VPS13B, MTHFD2, ENSG00000233509, AL023881.1, ARFIP2, PTPRS,
MPPED2, GGCX, DYNLT2B, ACTG1P14, ENSG00000257649, ENSG00000268804, ZSWIM3, C9orf85, NBPF25P, SACK1A, C12orf42, PRLR, RPS8, LZTFL1, FAM135A-AS1, CSGALNACT2-DT, DOLK, ENSG00000228144, INSIG1-DT, ASZ1, LINC00161, TOMM6, AC009902.3, AC106791.2, SLC4A8,
AGBL3, RNA5SP90, TMT1A, GUSBP2, AC010168.2, CEP152, SLC26A8, VSIR, FDXACB1, RAB8A, THBS3, DNAAF8, RNF5, COL4A5, CALHM3, TNS1, ZNF300P1, HECTD3, ABI2, LINC00240, ENSG00000258957, RPL35, ENSG00000272734, CHRNA3, EIF2AK3,
MIPEPP3, ENSG00000272762, ELFN1-AS1, RDUR, SACM1L, TTLL12, ENSG00000225650, CNOT7, FEZF1, RNU6-999P, ENSG00000230155, SNORD26, DIS3L-AS1, CDC25C, C15orf61, USB1, NUDT7, PRSS35, STAM2, ITPRID2, AC112236.2, ZBTB14, C5AR1, ZNF23, TTYH1,
FASN, LINC02873, NDUFB4P2, GATA3-AS1, EXOSC8P1, SEPTIN1, SPATA2L, CLN8-AS1, ENSG00000251151, LLGL2, SLAMF7, KRT18P46, NPBWR1, CASP9, RFX5-AS1, AL133551.1, SUMO2, TEDC2-AS1, MAP3K12, PLPP7, MPHOSPH10P1, DERL2, TFB2M, ENSG00000257052, ENSG00000271343,
PRDX1, IGSF23, NSL1, ENSG00000237923, RPL37P18, FBXO36, ENSG00000253549, DLC1, ARHGAP25, ENSG00000283257, CALML6, ADIPOR2, RARS1, DAP3, FRS2, SLC36A4, RTL9, USP9X, AC092143.2, AL451137.2, CRYGEP, ENSG00000249600, HNRNPLL, C4orf54, RAB23,
XK, PDZD2, KPNA6, CYP4F36P, SPCS3, AC015871.4, HLTF, AC005618.2, VIRMA, MAJIN, LINC00973, GPATCH4, CS, ENSG00000228327, DUOXA1, AL138885.2, LOC105370792, TMPRSS9, SFTPB, PDZD9, UBE2Q1, FMO4, GRIN2C, XKR7, PLEKHG7,
NUDT4, PPT2, ALKBH5, CBX3P2, LOC102724877, ZNF568, ARHGDIA, AC011243.1, PKHD1, SSR1P2, PPP3R1, BMP2K-DT, C5orf46, SF3B6, PLEKHM2, ZIC2, DNLZ, TICRR, C3, CCT3, AC142472.1, ENSG00000260148, EPHX1, TARS1, ENSG00000202512,
CNEP1R1, CRYBB2P1, SNX29, VSNL1, PSMD14-DT, ASB7, TPMTP4, EDN1, DPM1, REG4, PSMD1, DMKN, MAML1, EDARADD, CCDC14, ZBTB43, RPSAP54, AC019211.1, AMPD2, KCNC1, ATP5MC1, ENSG00000229609, ENSG00000233547, CPTP, LOC101927825,
CIRBP-AS1, RNU6-728P, ENSG00000133961, TRIM69, SNORD84, IL17D, ENSG00000272994, TCAIM, KCNQ5, MARCHF6, SLC22A25, ALG10B, MRPS6, SWSAP1, KIF24, AKR7A2, EHMT2, LINC00639, DLX2, PCYOX1L, WNT5B, MRPL43, WTAP, AC243585.1, RMP24,
ENSG00000228437, CHRNA2, UQCC1, GCA, MIR4513, EXD2, STT3A, TBC1D26, DUSP18, ENSG00000256827, DENND6B, AL365356.1, ENSG00000280151, ARHGAP31-AS1, AC135279.4, PDCD11, FBXL18, VPS33B, AC021860.1, AC099508.1, LYZ, UBE2D3, HLA-DRB1, ORC6, ZKSCAN8,
ENSG00000239985, GRHL1, GREB1, CTNND1, TFB1M, LOX, ENSG00000273724, LPIN2, CXCR6, ENSG00000223396, ENSG00000257497, ENSG00000242242, POLR3D, AC026347.1, ENSG00000215110, SNX10-AS1, ENSG00000282996, POLRMT, AKR1B1, RN7SL160P, RASSF3-AS1, NFATC2, HIF3A, PXDC1, FBXW11P1,
TOM1, FTCDNL1, AC019131.1, LPAR6, CDCA5, HRAS, LOC105371240, ZC3H7A, AC005609.4, MIR548O2, YPEL3, SLC27A1, KLHDC10, RNU6-268P, SBF2-AS1, NDUFB7, BTBD19, FLJ38576, CD207, CLP1, ENSG00000197182, ZSWIM4, ENSG00000280232, VLDLR, HSPA5,
ROM1, KCTD7, RASSF4, MIR31HG, TMPRSS12, ZNF805, GLRX, PDE4C, LINC01555, BOD1, CCDC28A, CST5, TMX2, ENSG00000255073, RAD51B, TPP1, AL121820.2, CHN1, C10orf143, ZNF461, ENSG00000237301, RAET1L, SNX25P1, UBFD1, EML4-AS1,
AC092944.1, ENSG00000272663, ELMO3, ECHDC1, ERICH6, AL592309.2, TCF25, ENSG00000255401, TLCD3A, PITX1, GTF2IP12, INTS5, LYST, ENSG00000275033, PARP10, SLC9B2, ANKRD11-DT, AC114928.1, RNA5SP109, S100PBP, P2RX6, ZNF295-AS1, CPAP, LINC01558, SEC63,
ENSG00000263307, SLC25A42, AC097451.1, BCAR3, AL732323.1, USP36, LRRN4, SYCE3, GOLGA7B-DT, USP6NL-AS1, NCBP1, FLNB, XPA, RAP1A, CCNK, BMS1P4, MYL6B, DIAPH3, ECI2-DT, MED15, FAT4, IL31RA, CRACDL, DDX18, TMTC3,
ENSG00000215838, ZPR1, RNF166, RNF13, ENSG00000267422, SH2D4A, GIHCG, GAK, SCIRT, SNORA13, ESPN, RN7SL494P, ABL1, VIPR1, ENSG00000235083, NEB, ENSG00000275871, ENSG00000227014, ENSG00000273571, ENSG00000241146, ENSG00000276470, AC136475.7, ZNHIT6, ENSG00000271335, ENSG00000258404,
MAPK10-AS1, MIR615, SNORD51, AL050404.1, GBX1, CCT5, THPO, WNK4, GLO1, GAS5, IFI44L, RGPD8, SLC25A1, ENSG00000272822, PEMT, TBCD, AC125603.1, RNU6-810P, LOC107984643, RRP1B, CPQ, GM2A, MATN1, RNF186, TYMS,
ZNF319, ENSG00000267519, TAX1BP1-AS1, RNF128, SPSB4, KLHDC3, MIR6782, LINC00964, PIK3CD, TSSK2, ENSG00000254333, ENSG00000114374, DSTYK, AGPAT3, SLC20A2, ENSG00000279742, DIP2C-AS1, COQ8A, MIR378E, SLC35E4, SNHG29, INAFM2, BUD13-DT, RAB37, PRPF18,
LRRN2, ENDOD1, RNU7-60P, ENSG00000253520, LOC105376892, ACSF3, CHD4, TSPAN10, PCSK6, OTUD7B, C1GALT1, ENSG00000268100, TREX1, PIEZO1, XRCC1, ORC1, DDX25, SGPL1, AC087289.2, LY6D, RPS27, LINC02324, AC020978.3, PLA2G1B, FAM227A,
ENSG00000260742, PIK3AP1, ENSG00000249744, SIGLEC8, RMI1, AL033381.2, MT-CO3, SNHG15, ENSG00000256030, FBXL17, LGR5, CHRNA7, PLEC, ENSG00000249572, PTGES2, ELP1, ENSG00000276784, COQ7, GREB1L-DT, LNX2, SNORA80B, RNF138, DENND4C, ENSG00000274086, CPB2,
UFSP1, KIF21A, VPS4A, SSNA1, DSCAM-AS1, C10orf95-AS1, PATZ1, OSBPL7, RNU2-29P, UBE3D, ZNF69, SGF29, ENSG00000267228, GSDMD, PAX6, ZNF112, MYG1, RNU6-136P, RPL23AP8, RNF139, ENSG00000228238, PSCA, VPS35L, AC114803.1, AC005381.1,
RHEB, RNA5SP441, NPY1R, TTC39B, SLC12A8, RNU2-37P, ZNG1F, NAP1L1, VCAM1, HAO2, CNGB1, ENSG00000244239, SLC38A7, HIP1, ENSG00000259066, ENSG00000230457, ZNF184, SEPTIN10, MARVELD3, VTI1B, NUDT15, RNF114, HAT1, ENSG00000275646, AC007834.1,
AC104472.1, NEU1, DKC1, CEP72, BAZ1B, ATF7-NPFF, ENSG00000256646, ENSG00000230124, ZCWPW2, RNA5SP71, ENSG00000196826, LINC01589, ITGB5, SNORA8, KANSL3, NLRX1, GORAB-AS1, PUDP, ZNF106, CNOT9, ARHGAP27, ENSG00000270897, MIR141, TBKBP1, GUCY1B1,
GSDME, CXCL16, HOXA1, MIR4276, RNU6-835P, SETMAR, DENND4A, ENSG00000251504, PSMA4, MRPL41, RPL34P29, LINC02652, FAS, ACTBL2, ZNF638, CNOT4, ZNF425, ZNF830, TUBBP6, ENSG00000264545, ENSG00000250984, HSD17B1, PSMB3, AP2A1, MGAT2,
ENSG00000239256, AC010319.3, RNU4ATAC5P, GSX2, NUDCD2, PRSS2, CCDC77, SAT2, ENSG00000233526, TMEM123, RTF2, NID2, INSR, SYBU, PLPBP, ENSG00000257489, GABPB2, PLGRKT, AC112220.2, SEH1L, CHMP5, ENSG00000269519, ENSG00000258704, RTN4IP1, VWC2L,
ENSG00000279799, CDK12, ENSG00000234170, LINC02275, ENSG00000279692, SELENOW, ENSG00000245526, PSME4, NUP155, SPRYD4, SUCLG1, CDC42EP3, PDIA6, ZDHHC23, CPD, TBC1D31, CEACAM16-AS1, ENSG00000229291, DOLPP1, GABPA, NOS3, PITPNC1, OPA1, ENSG00000272772, FXN,
BLTP2, KLHL13, RPL30P1, NPAS2, SUPT16H, DNAAF2, AC079031.2, HEXIM1, CFAP57, DYNC1LI1, ENSG00000223725, SPRY2, ATP2A1, ENSG00000273154, SLC37A1, MIR5699, LMF1, SAMD12, ENSG00000259080, GTF2H1, RIT1, SERTAD2, EPC1-AS1, SLC35F2, SLC8B1,
EEA1, AL162595.2, XRCC2, ENSG00000255139, ACAD9, AC091212.1, EEF1AKMT2, MORF4L1, HSF4, AL139280.1, RAB4B, ENSG00000220960, C1D, ZNF286A, DHX30, IFI16, STK17A, AC113167.1, AL353622.2, DUSP7, HMGCS1, MIR301B, PSMA7, IQCJ-SCHIP1, CDKN1A,
MKI67, MIR550A3, CFAP97, FBXL12, MUC15, LOC101927839, ZNF252P, ENSG00000220734, ACSBG1, MIR3684, ENSG00000259687, DLG1-AS1, AC109347.2, PLAGL1, CLCC1, GEMIN6, RINL, PRKDC, AC025171.4, RBBP4, PCDH10, ARL2BP, MYL9, MIR4437, CELF1,
IFI6, AC027601.3, ENSG00000228999, FNDC3B, MIR4717, PARP16, ACAT2, ARL2, RMND5A, ABCC13, AAAS, ENSG00000214347, CYC1, SLC6A4, SEMA4G, ENSG00000269181, AL592494.2, NEK10, ENSG00000251164, RNU7-81P, ENSG00000243402, KLHL22, RING1, TENT5B, CCR5AS,
ZAN, ENSG00000226435, KANK1, ENSG00000279423, GNGT2, ENSG00000257327, C3orf36, H2BC6, CSMD2, LOC100130801, THOC1, GOLT1B, MTARC1, ETFBKMT, LOC105369147, SLC9A3-OT1, FLI1, ENSG00000269107, TRMT10C, DNAJB11, DMXL2, C8orf82, HES5, BLZF1, AADACP1,
SLX4, LOC100129554, AC005280.1, ASAP3, PDAP1, POLR1G, CNIH4, FAM9B, C1QA, MRTFA, SYCP2, MTMR10, ENSG00000235911, ENSG00000271380, MANCR, SLC14A2, ENSG00000237831, ENSG00000279306, TMEM70, GARS1, AP003119.1, GLP1R, MAGI1-IT1, ENSG00000283515, URGCP-MRPS24,
COL8A1, DCAF8, CENPS-CORT, ZFYVE26, ESYT1, COBLL1, PIP5KL1, NDUFA6-DT, AL157371.1, ANGEL2, NIFK-AS1, LANCL3, PPARG, SEMA3E, MCHR2, AK6, MFNG, TMBIM1, FNBP1, FZD4, AC096588.1, NODAL, ENSG00000227685, CABCOCO1, ENSG00000258982,
DNAJC25, AHNAK2, GRPR, VPS52, STK4-DT, PGAP3, TOP3B, SMARCB1, MIR193A, STK4, EDEM1, SRSF7, GALNT3, NUP88, LINC01139, SYNGAP1, HNRNPAB, ENSG00000246560, ENSG00000278513, SLC2A9, PKD1-AS1, CHIAP1, OSBPL9, BNIP3L, AL158835.2,
UHMK1, AC004895.1, SKP2, YIPF1, U7, EFNA3, RPAP2, AKT3, KCNK1, NCK1-DT, ENSG00000230183, LAMTOR5, ZSCAN32, DXO, ABCA6, BCAT1, FLJ33534, USP15, INO80, RPTOR, PAQR4, R3HDM1, TOX4, AL138831.2, ARSG,
CATSPER4, MLLT3, MYCBP, CFAP20, LYPLAL1-DT, MIR6070, AC128687.2, IFT56, KCNAB1, SCN2A, ENSG00000228512, MYL5, TSR2, SH3PXD2A, CUL1, NT5DC2, TFIP11-DT, GLIPR1L1, RALGAPA2, PPIL6, CDK9, SPATA1, LNCBRM, RNY4P10, MAP3K4-AS1,
CHMP1A, ENSG00000273299, ADIPOR1, MIR1915HG, ENSG00000245958, FGF22, ANGPT1, TBC1D5, RPSAP73, WASF1, KCTD19, MIR210, FLRT3, MINDY1, AC044849.1, ENSG00000258425, VNN2, PPP1R14B, AKAP13, AL109614.1, ATXN2, ENSG00000246982, NUAK2, DRC7, SAA4,
ITGB1, ENSG00000232504, ENSG00000233299, COPS7B, NSD3, ARHGAP26, RPS20P29, TRNT1, FKBP5, TRIM25, AC034102.3, CPT2, CROCC2, ENSG00000280744, C21orf58, DESI1, NOM1, AC009486.1, R3HCC1L, ENSG00000230310, TRAV39, IMPA2, HEPHL1, SNORD61, RELT,
BTN3A2, FIP1L1, TRIM8, ENSG00000239445, AP002761.4, LOC105369187, ENSG00000272346, LINC00052, MGP, ASXL1, AC007686.2, NOC2LP1, NFKB1, ENSG00000216802, JMJD8, PEX7, ENSG00000183674, DSC2, LMCD1, ENSG00000151611, SRSF5, GSTA2, RIC8A, CLEC7A, ARRB2,
ENSG00000166272, SLC22A7, RASSF8, FBXL6, RHBDF2, JPT2, PBX3, RPP14, ENSG00000280233, ARHGAP15, SRRM5, YIPF2, RFFL, TLE1, ENSG00000231762, LOC124904114, VAV1, ANKRD24, MMP24OS, LIN54, LOC124902923, C1orf198, MTMR2, IRF6, GBP1,
MIR635, ENSG00000250900, ARHGEF1, TCEANC2, LTA4H, NDUFB10, SLC25A22, PYGL, PCBP1-AS1, ENSG00000280331, KRABD1, DNAJA3, ALOX5AP, LOC124907760, PTTG1, LSM14B, MIR6074, LOC105371773, CYB5B, MIR5091, SCAANT1, INTS3, PCLAF, PRKG2-AS1, ARHGAP40,
AL590666.3, PLEKHB1, HPSE, ARID5B, FLNC-AS1, MRPS17, AL117332.1, STXBP6, TTC19, PRPSAP2, SUFU, NUP54, VGLL1, ENSG00000262000, CYTH2, P2RY8, NVL, NSMCE4A, PCP4, SUZ12, FTL, CHST8, RPL17P6, LAMB4, SKI,
AC108751.4, EFNA1, SP3, MAIP1, ENSG00000255443, MIR320A, ROR1, EID2, PNISR, TMEM207, LRPAP1, MICOS10-DT, QTMAN, AC027644.3, AC093072.1, ABCB6, CYP4A11, ENSG00000248711, SPATA9, SLC39A8, SPAAR, TLDC2, GEMIN4, PDE4DIP, VMA21,
SALL1, ENSG00000213087, R3HDM2-DT, UPF1, MRM1, RPL39L, GIT2, ANXA9, DYNC1I2, UPP1, MRPL3, SMIM35, ENSG00000249378, AC009133.2, MYO15B, ENSG00000278966, GNE, AC005008.2, SBNO2, HLA-F, DYNLL1P6, C12orf57, USP2, ENSG00000259354, AL135999.3,
MALL, PCNX3, ACSS3, AC107909.2, KRT18P16, AC023790.2, RPL11, LSP1, AP3B1, ENSG00000260924, MRPL52, ABR, DCAF13, ARMH3, ENSG00000272916, UBQLN1, RPS6KA2, PTPRA, SNORA7A, ENSG00000262583, ENSG00000259078, AC104695.3, GATAD2B, LINC02172, ZNF554,
PABIR3, ENSG00000278929, RFX1, RPL10P7, SLC66A1, GLCE, SNORD3J, GAR1-DT, VPS37C, TXNDC5, GRAMD2B, ENSG00000259059, LMO3, NKAPP1, CSGALNACT2, TMEM250, MAN2A2, STAT1, FOXO1, MED16, LINC01851, ENSG00000263219, KCNQ2, SNORD114-19, AC005523.1,
C1QTNF12, LCN15, SLC41A2, THOC3, SETDB2, BLCAP, MRPL2, SLC41A1, TSPAN5, CDK4, LOC105371430, SLC71A3P, FLVCR1, NQO2, VTN, DDIT4, CCDC74A, LGMN, UBL7, RNF180, LTB4R2, LNCTAM34A, AC003973.1, TRIM23, HOXB2,
LINC01962, TMEM198B, RNU5D-1, LSM4, ENSG00000224358, AL357314.1, ACTR8, FMN1, SYP, ENSG00000260576, CTU1, ENSG00000253552, MROCKI, ENSG00000244619, LOC196469, AC009309.1, TWSG1, PSMD5, GNGT1, ZCCHC7, TMEM71, ADAD2-AS1, HMMR, ENPP1, MAP2K4,
TMEM106C, ENSG00000260778, ENSG00000250362, AL133387.1, SYNE1, HSH2D, MRPL4, AC079305.1, ENPEP, RPS6, LINC02747, IQCH-AS1, CFAP298, ENSG00000259235, MED13, ENSG00000273106, AFF1, ENSG00000260622, CMC2, RUFY2, ENSG00000228750, MLLT1, PSMB5, CLDN16, ALDH3B1,
ZCWPW1, RPL23, ENSG00000251999, AP2A2, SATB2, ISCU, ENSG00000259521, SERBP1, GSTO1, SNAI3-AS1, UXS1, TMEM78, AC002310.2, Z82214.1, ENSG00000228007, CFD, ENSG00000231909, RBPJL, LOC105370047, THOC5, MIEF1, LRP1, YRDC, DAB1, ZNF771,
LAS1L, SYF2, MPP3, AC048341.2, ARHGEF26, CWC15, ENSG00000262099, TNFAIP8, LOC100287792, RNU1-1, MIOS, VRTN, FNTA, SIN3A, ENSG00000242411, HSPB1, ENSG00000230918, ARRDC4, ENSG00000261884, ZNF217, MAP2K5, DCP2, FAM222A, RACK1, MIR203B,
RHOH, AC111182.1, UQCRH, VPS51P18, ARL5A, RNU6-472P, POLK, CPEB4, SNORA74C-1, TTC33, LOC102723834, LOC124900516, AKIRIN2, HMG20A, ENSG00000275693, ENSG00000271596, ZC3H7B, ENSG00000274259, ATP6V0A4, ENSG00000253395, ENSG00000228507, OAZ3, HYI-AS1, TMPO, AFAP1L1,
CD109-AS1, AL031710.2, AC008572.1, AL365356.3, CPN2, MYOM3, ENSG00000167774, SKIC8, ENSG00000260341, CHD6, TBC1D15, KRT2, ENTPD1, ADM, ENSG00000255992, AC108058.1, AC092140.1, CPB2-AS1, RAF1, KIF14, COPZ1, AC096920.1, LINC02168, DYNLRB2, SRI,
PAH, SMC2, MED4, DSCC1, DLL1, AC093083.1, RPS15P9, ENSG00000242180, TRAV5, FARSA, ENSG00000243440, HSPA5-DT, PTRHD1, ENSG00000280359, RIBC2, LINC00862, PRSS8, AC074050.2, SNED1, FKBP9, ENSG00000225365, PODNL1, LOC101929106, FCHSD2, TPI1,
IFNAR1, SOD1, DIP2A-IT1, PCDHB7, EVL, ENSG00000261595, ENSG00000267518, ICAM1, TDH-AS1, MATK, ENSG00000249085, ATP6V1E1, ENSG00000004866, ENSG00000214289, ERGIC3, ELF4, ENO2, ENSG00000263748, CAPN10, PLG, MCF2, LEMD3, ENSG00000230428, ZNF695, STK17B,
MAN2A1, A1BG, LINC01895, GATC, KRT23, LRRC8A, PTCD2P2, MIR4804, SDHB, AC007728.3, HELZ, ENSG00000253666, FOXA2, LOC105371083, UMPS, C6orf141, FOXN3, DSG2, ARHGEF26-AS1, CAMK2N2, ZNF623, AC016257.1, CIB2, DPP8, TERT,
CHD7, ENSG00000205622, SPATC1L, HOMEZ, CCDC88C-DT, AC017083.1, ARFGEF1, INKA2-AS1, CNR1, TAX1BP1, FBXL20, LOC284798, STX6, JUN, AC027088.2, NAT16, BTN2A3P, AC020931.1, ITGBL1, CRLS1, H2AC7, NDRG2, SEPTIN7, COG2, HOXC-AS1,
PLD3, CST3, GALNT10, Z93930.3, SH3BP4, NCAPD2, IYD, SPATA13, BAZ2A, M6PR, CACNA1A, CD24, LRRC37A3, SPECC1P2, MTERF4, DRAM2, PHF21B, AP3M2, NFE2L2, IL7, SIGIRR, PTPRO, SCAI, ENSG00000231654, CDS1,
ENSG00000255182, PRR13, AL589765.7, ENSG00000249776, ENSG00000229947, LINC02284, PLEK2, GNB1L, ENSG00000264443, AC026691.1, ZNF224, ERCC6L2-AS1, REL-DT, AC012615.5, DSE, LOC124904769, ITPKC, MBD3, FAM228B, ECE2, MIR7153, SH3BGRL2, BICDL1, SIRT4, CAMKV,
ENSG00000206828, ATP6V1FP1, ENSG00000271991, NAAA, SPOP, KSR2, TRIM24, GRB2, ENSG00000266708, TMEM184A, PRORSD1P, CAGE1, HIRA, RTBDN, C15orf62, TPBG, TNFSF13, ID2, CD6, PHAF1, SPPL2B, ELMOD3, RNU6-559P, ENSG00000246889, FIBCD1,
AC103809.1, SERINC4, RNASEH2A, GPATCH11, TIMM17A, ENSG00000250519, NT5C3A, IRF2-DT, CFL1P1, CCDC191, ENSG00000237980, ALG14, MIR5588, GCH1, TOB1, VANGL1, DHPS, ENSG00000269945, MIR1228, MIR3180-4, LINC00896, PIAS1, NCBP2, IQSEC2, AKR1B15,
ENSG00000273269, TMEM161B, MGAT4B, C12orf60, CDX2, SET, ENSG00000279708, CHST9, SYNE1-AS1, LTA, FGFRL1, ENSG00000253582, CFAP58, SELENBP1, PSEN1, UNKL-AS1, AC098850.1, ZFP91, AP005329.3, CDSN, RNF139-DT, ENSG00000237775, CAMTA2, ARL14EPP1, ENSG00000254554,
LMTK1, ENSG00000260735, AC124067.4, SSTR5-AS1, CRAMP1, ENSG00000235438, PLXNB2, RNF130, ARMC1, TMED8, LINC02542, SLC22A11, ENSG00000230061, LINC01250, AK4, H2BC7, DPH2, CPSF4L, LRRC32, CXCL1, ENSG00000236936, TRAV40, OSBP2, RN7SL444P, PON1,
CA8, SHANK2, LINC02366, MIR205HG, GPR143YP, ZBED8, DNAJC3, LOC101927661, ENSG00000283155, SLC51A, SMIM15, ZNF584, AL136131.3, SYCP1, MBNL3, AC105137.2, ANP32B, CYB5R5, AC105393.1, EMC6, ENSG00000254699, CCDC163, RXRB, RXYLT1-AS1, SRSF9,
LINC01126, ENSG00000257545, UGT2B7, SLC25A40, MITD1, HEATR3, ENSG00000204422, FRMD6-AS1, AP3M1, LINC02889, DDHD1-DT, RHOBTB3, TILRLS, HAUS6, AL358790.1, ENSG00000278952, LINC01671, ZC3H13, UBQLN1-AS1, AC091965.1, LARP4, ENSG00000203546, AL035420.3, ENSG00000234062, AC074212.1,
PEAK3, DDX6, ENSG00000248019, CISD1, GRM8, AC010983.1, MCUR1, ELN, SLC26A4, MMADHC-DT, LSAMP, ENSG00000257135, RNU6ATAC11P, ENSG00000231793, FXR1, MRPL39, MAFA, LOC100130548, CCL27, TULP1, LOC102723690, EFHB, CHAF1B, TMEM201, GTPBP2,
LINC01998, PSKH2, ENSG00000216331, VEZF1, MPHOSPH6, SAMD9L, TRIP6, BLOC1S2, HEY1, PPIF, ALS2CL, ENSG00000250061, ZNF160, TAPT1-AS1, PNO1, LRRC20, RPS3AP54, LINC01535, ENSG00000279257, INTS7, PARP2, SLC17A6, RNU1-32P, GLE1, MT-CO1,
POLR2J, TAL2, MYO3B, LOC646828, ENSG00000267699, AFG2B, LINC03015, AC243960.3, ATP6V1F, DCAKD, AP001107.2, ENSG00000232022, HPCAL4, ENSG00000159239, COL11A1, ENSG00000272502, SLC36A1, HOTAIRM1, AVEN, DSCR8, ATOH8, DGKD, EEF1A1P25, FBXL19, EEFSEC,
NFIL3, HIBADH, BX323046.1, AC108025.1, SREBF1, CRB3, DCUN1D5, SERPINA7, UBE2S, AC078852.2, NFATC1, EOLA1, LTBP3, IER2, ENSG00000235763, CNDP2, PGAP2, PRMT9, ENSG00000258754, CREBL2, SUGT1-DT, CCDC30, KLHL5, SRGAP2B, HES1,
ENSG00000279925, NMD3, CDKN2C, C1orf167, AL662884.1, TAF2, CHMP4A, DISP2, GOLGA3, ENSG00000158482, PNPLA1, AC020978.5, ENSG00000237027, TBXA2R, ARPC5, SLC6A11, FLVCR2, IFIT2, PICK1, NRL, PPP4C, MIR6892, PFAS, ZBED6, WDR45,
RBM12B-DT, ARHGAP23, PANK1, AC090791.1, AC087190.2, PCYT1B, NUS1, UNC119B, PPP2R2D, ENSG00000260990, TMEM192, ATP5F1A, AC005779.2, ZFTA, ZC3H12C, ERVK3-1, NCBP3, RAP2B, HSPG2, AC125611.3, CORO2B, INTS8, ENKUR, SCGB1D2, ENSG00000254255,
ADGRG1, TMEM86A, RPS10P22, MRPS9-AS1, TRGV1, ENSG00000251537, USP21, FLOT2, SCRN1, ENSG00000232437, STMN3, SULT2A1, PLA2G2A, ZNF442, AC104461.1, ENSG00000271395, XPO5, POLE3, MTA1, C2orf78, RANBP3L, SYDE1, LMO4, MCTS2, SEMA6A,
RNU1-5P, SNORD34, RPS4X, KCNJ8, ENSG00000267334, CAPG, RPL9, ADCK2, PSD2-AS1, RPRD2, AC064801.1, ZNF385A, ENSG00000280675, USP54, COL6A2, PAWRP1, SH3TC1, SLC35E3, NCSTN, IL15RA, ENSG00000270778, GTF2IRD2, ENSG00000236333, UBE2D4, CNTN3,
MIR100HG, H1-10, TTL, UNC13D, LINC01906, RPL34P18, RN7SL525P, WWC1, ENSG00000214559, RAB35, SLC22A23, AC016027.1, GET1, TEX2, TAOK3, LAMA5, ZRANB2, TAC3, FIRRE, THUMPD2, RN7SL26P, ZNF814, ENSG00000274562, GNPDA1, TNNI3K,
ICE2, GFRA2, ZNF516-DT, CIMIP6, ENSG00000227236, TUT4, DPEP1, ENSG00000279698, LINC03143, CDK11B, MGME1, NEBL, MRPS21, ZNF664, PTPRG, PSMC3, ZNF121, AC062015.1, RAB3D, ZFP36L2, ACAD11, NOP10, POMGNT2, HSF1, ENSG00000234535,
GSS, MYL11, TAF1D, AC254633.1, TMEM115, RPS4XP5, TAGAP, ENSG00000279584, ARRDC2, CFAP20DC, AC004908.2, MLX, TRMT1, MID1, LOC124909383, RPS6KA3, RAET1E-AS1, AC027682.6, ABCF1, TTLL11-IT1, ENSG00000233672, COPRS, RGS3, RNU6-808P, RRP7A,
PIGN, ENSG00000283451, AZGP1P2, NR5A2, P4HA2, SGSM3, FTCD-AS1, RNU6-157P, NUP160, RANGAP1, GIGYF2, ISYNA1, ENSG00000259250, DUSP28, RN7SL837P, CEP131, SNHG1, ENSG00000271680, GCLC, CLCN5, ZNF416, RNF170, GON4L, ATP5MFP1, SYPL1P2,
ENSG00000259641, ATG9A, GSE1, HMGA2, TMEM9, RNMT, HCG9, AASS, ENSG00000260170, GDI2, PES1, MRPS24, BSPRY, SPART-AS1, NCOA6, AC009093.4, RPS2P57, ENSG00000252200, RNU4-2, TEX14BP, POLR2K, MESP1, KLHL11, ATP10A, VIM-AS1,
AL133260.2, STAT5A, LINC01128, UBE2C, ERRFI1, MRPL49, ARRDC1, NOP56, PET117, FXYD3, CFAP298-TCP10L, RBM39, PRH1, CTDP1-DT, MARK3, WDR48, CLTA, ENSG00000260874, METTL14-DT, LINC03052, LINC02862, RORC, AC134682.1, MS4A15, ZNF24,
AGBL2, DNASE2, OTUD4, SHISA9, UPF2, HECW2-AS1, AP003068.1, CYTH1, PCDHGA1, USP47, FASTKD5, LY6G5C, DDX19A-DT, RRAGA, SNX5, F11, DVL1, LOXL1, TXNDC16, DHX38, RNU6-602P, RPL19P11, LUARIS, GMNN, ENSG00000250815,
NAIF1, TIGD2, TNFRSF19, NMRAL1, RNU6-907P, ENSG00000230614, ENSG00000244879, SLC12A5, BRICD5, VXN, RHOXF1-AS1, IQGAP2, ENSG00000255909, SGPP1, ENSG00000236751, ANKHD1-DT, LINC01550, TNKS, LINC00921, AL356756.1, CCNG2, AL356488.2, ARPP21, MVK, CRTC2,
TUSC2, PRR19, TLL1, LARS1, STAU2, AC018511.2, AMOTL1, CFLAR, CDC7, CREB3L1, AK2, RPL31, PSMD11, CCDC62, COA4, MTHFS, LINC03099, GLI2, SAV1, ZNF286B, POGZ, SUOX, ZNF514, KCNIP4, GRM4,
MED12L, AL359182.1, AATBC, RBM28, SNORD19, DUSP19, ENSG00000241673, BTD, NRIP1, CRLF3, ENSG00000217585, MROH2B, OPLAH, TFDP2, AP003306.2, PCAT19, LARS2, IL1RN, SNORA24B, NGF, LIM2, C19orf48P, TSFM, ENSG00000227262, FOXA3,
PKIB, ZNF767P, DCST2, MIR4999, SSR4P1, AC090409.1, NOAZFP, SLC60A2-DT, CSRNP2, SOS1, FTO, ENSG00000279397, AC008403.3, AC003070.1, XPO7, AC009509.2, BEST1, RBM33, SLC35D1, TMEM72, PRDM6, PTPN11, TRBV20-1, PTPN23, TMEM184C,
RBL2, MIMS2, LPIN3, AC007014.2, CYFIP1, NNMT, ENSG00000265257, TERF2, MRPS31, GRK3, DNAJC10, ENSG00000248458, DSCAML1, ENSG00000205433, MPHOSPH8, ENSG00000205682, LOC124900503, ITGB3BP, AC007731.3, TNFAIP1, ECEL1, ENSG00000273189, ENSG00000242736, R3HCC1, ENSG00000233492,
PPARD, GLTC1, PIMREG, SLC16A14, ENSG00000280163, HAPLN1, CDC14A, WDR64, TBC1D19, SPRING1, EFEMP1, GRM7-AS3, LINC01707, MIR548Q, ZNF579, ENSG00000251363, TMEM255B, SMYD4, HNRNPH3, FAM25A, ENSG00000225463, WDR26, RNU6-1008P, WBP4, LINC03140,
GRK3-AS1, MOCS2-DT, COPB2, DOCK6, AC026471.1, SDCBP, SIK3, PDXDC2P, SNORA9, LOC388282, CUTA, FNBP1L, AP004609.3, ZC2HC1A, ENSG00000186184, DEGS2, GPN3, GZF1, AL732314.6, ZNF283, GS1-204I12.4, PDZK1IP1, HJV, COX14, NXPE3,
SMAD3, ARMH4, RDH10-AS1, ZMYM4, UBE2E2, MORN5, CDC42EP4, CENPV, FREM2, SAR1A, BTBD9, SLC6A17, BCL2L2, ENSG00000269037, MMP15, DRC4, ENSG00000240477, ENSG00000260669, AL359880.1, CORO1A, ZDHHC5, KRT8P12, SMG7, AC027449.1, ZNF607,
SELENOS, SLC38A9, MELTF, ENSG00000258829, UVRAG, FBXO8, DCK, NCOA7, SPECC1L, ENSG00000257839, B4GAT1-DT, RN7SL736P, LRIG2, UBE2G2, CDH24, LINC01613, DRC8, ENSG00000258033, PRSS16, UHRF2, ADAMTSL4, NAT10, HCFC1, PRDX6, GMPSP1,
ENSG00000269054, AC124276.1, NORAD, DAPK3, DKK2, LOC124905119, ENSG00000237054, CASKIN2, SFPQ, ENSG00000272525, COP1, BICD1, ENSG00000272459, LOC101927377, ZNF655, NAA38, SPACA1, LINC01508, ZNF784, ZNF700, ITPA, AC063919.1, PMP22, STARD13, ENSG00000274500,
RACK1P2, UMODL1, PHF14, UBE2F, TLCD4, ENSG00000229399, TSPEAR, C5orf22, CEMP1, TBX6, SLC39A3, AL583722.1, ENSG00000259699, MIR548AU, AC073389.1, MIR1250, ULK1, LINC02412, AC007848.2, COL9A3, OAS1, XRN2, NME7, BEST3, ENSG00000167807,
GPLD1, ENSG00000248926, DCAF15, KLF10, NEXN-AS1, WIPI1, TMEM50B, MAP3K3, ENSG00000224260, MSL1, NUMA1, OCIAD2, DOCK9, ENSG00000269388, ENSG00000242337, SIPA1L1-AS1, ENSG00000253512, CNP, ZFP69B, BCAS3, RNU6-92P, METTL2A, RASGRP2, MAP3K11, CD320,
ENSG00000183514, RNU4ATAC16P, AP001486.2, RPS2P24, ZNF169, ENSG00000259953, ARK2N, FZD5, LCP2, LOC100533631, KAT14, GPRC5D-AS1, ENSG00000268400, ALG13, STAM-DT, AGMAT, MIA2-AS1, HNRNPDL, RCE1, METRN, LOC124900193, ENSG00000280326, LUZP1, SENP8, AC009126.1,
ENSG00000276206, SPINK6, PRTG, AC010319.5, RNF39, BRF1, ENSG00000249650, LINC00989, KRR1, CHMP6, ABHD6, NUDCD3, AXL, PITX1-AS1, MYT1L, HNF4A-AS1, SLC12A2, ZNF441, SLC38A3, AC126773.6, AC020656.2, AC067817.1, NANOS2, AL445490.1, KPNA7,
MINDY2, ENSG00000228700, MIR203A, ENSG00000261226, AC006967.2, VASP, SEC1P, TJP3, DDR1, RECQL, TLE5, INO80D, PRH1-PRR4, ENSG00000236352, ABALON, QKI, TUBGCP3, AC011511.3, ENSG00000241907, CRACR2A, ENSG00000234699, ONECUT1, AC012150.1, SSBP1, SETD2,
DACT1, POP4, PER2, EPCIP-AS1, ACHE, FAM234B, IGLV9-49, DDX55, LINC00929, NKRF, POLR3B, NOP9, MIR6068, CLEC12B, MECR, RAB1B, LOC124900325, NFE2L1-DT, ARF6, ENSG00000232879, FER1L6-AS1, AC080013.3, MT-TY, SNU13, BMI1,
MRPS27, SLC19A1, OLMALINC, ZMYND11, DBN1, CREB3L3, H2AC17, DUT, VASN, MYBL2, RRP15, CDK17, PLEKHM3, PDLIM7, TMC8, PLOD1, ENSG00000251682, C11orf97, RNF157, SLC38A2-AS1, SAMD13, PDSS2, CCNDBP1, FAM131B-AS2, NINJ2-AS1,
NEURL1, REC8, ENSG00000225446, PADI6, ENSG00000240790, ENSG00000233081, UBE3A, ENSG00000249262, PTPN7, PHACTR4, CBX3, ENSG00000274823, COX8A, ENSG00000278964, DAB2IP, LINC00635, AC110769.2, CCL16, SIRAL1, C16orf95-DT, ENSG00000260668, BHLHE40-AS1, LYN, CXCL13, PPIE,
SF3B5, ARL4D, VIRMA-DT, ABCC2, MIR1297, TMEM52, ENSG00000258082, NDST4, LENG8-AS1, BCL6, MAP3K2, ENSG00000255533, WIPF1, CPLX2, JAKMIP1-DT, H2BC18, EOLA2, BARHL1, LOC105372988, NECTIN2, PPP2R5A, ENSG00000277986, DHX32, ENSG00000230530, GRM2,
HNF4G, RNF43, UNC5CL, ARPC4, CCDC82, CDKL3, DUT-AS1, ORM2, ADAM11, ENSG00000282097, FRS3, EMSY, TIGD4, RIC3, ANO3, RNU6-396P, PHB2, PCNP, TMEM209, TMEM139, SFXN3, AC011389.2, BAHCC1, LINC01776, LINC01787,
TRBJ2-1, SRP72P1, WDR24, BLNK, ENSG00000279650, KBTBD2, SNAPC5, C17orf114, SMG5, ENSG00000277653, CCDC88B, HMG20B, AC026316.2, TFEC, ENSG00000256028, AC090115.1, PEDS1-UBE2V1, FAM178B, ACAN, ENSG00000261056, ADCY3, NPNT, KCNH3, AL359693.1, TSPAN15,
ARHGEF2-AS2, YME1L1, ENSG00000248587, PTOV1, AP003031.1, MIR567, FAF1, ELOVL7, RNU1-7P, SPTLC1P1, AL033528.2, UEVLD, AS3MT, SLC22A8, ZFAT, NGLY1, ENSG00000271430, XPNPEP3, RAB30, ENSG00000237982, RNF223, RTN4R, OSCP1, F11R, GBP6,
ENSG00000233747, SPPL2A, SH2D4B, NCOA5, ATP13A2, EIF2B1, ENSG00000272192, AC087289.5, BACE2, ZNF736, CMTM7, WDR74, EXTL3-AS1, NRBP2, AC012462.2, SBK1, HRG, AC011468.5, RCAN1, CITED2, ENSG00000263212, TNFSF9, PABPN1, LINC00680, AC087627.1
